# cytoplasmic U snRNP body

Organism: Canis lupus familiaris
Source: Gene Ontology annotations
Aspect: cellular component
Evidence codes: IBA biological aspect of ancestor; IEA electronic annotation

A focus in the cytoplasm that contains uridine-rich small nuclear ribonucleoproteins (U snRNPs) and essential snRNP assembly factors. These U bodies are invariably found in association with P bodies.

Genes annotated directly (1):
- LSM10 (LSM10, U7 small nuclear RNA associated): is active in, IBA | located in, IEA

Identifier: GO:0071254
Synonyms: U body; U-body
Parent terms: is a cytoplasmic ribonucleoprotein granule
